Gene set: acrosomal matrix
Species: Homo sapiens
Database: Harmonizome dataset COMPARTMENTS Text-mining Protein Localization Evidence Scores
Description: A structural framework, or 'dense core' at the interior of an acrosome. May regulate the distribution of hydrolases within the acrosome and their release during the acrosome reaction. (Gene Ontology, GO_0043159)
Set type: cellular component
Association: protein-cellular component associations from automated text-mining of biomedical literature
Measurement: association by text-mining

Genes (27):
- ACR (acrosin)
- ZPBP (zona pellucida binding protein)
- ACRV1 (acrosomal vesicle protein 1)
- ACRBP (acrosin binding protein)
- CAGE1 (cancer antigen 1)
- MSH6 (mutS homolog 6)
- UBR7 (ubiquitin protein ligase E3 component n-recognin 7)
- SPACA4 (sperm acrosome associated 4)
- ZAN (zonadhesin)
- PSMD8 (proteasome 26S subunit, non-ATPase 8)
- SPACA3 (sperm acrosome associated 3)
- AGBL4 (AGBL carboxypeptidase 4)
- CRISP2 (cysteine rich secretory protein 2)
- SPAM1 (sperm adhesion molecule 1)
- ESD (esterase D)
- MRPL58 (mitochondrial ribosomal protein L58)
- ADAM2 (ADAM metallopeptidase domain 2)
- PLAUR (plasminogen activator, urokinase receptor)
- NAGA (alpha-N-acetylgalactosaminidase)
- DPP7 (dipeptidyl peptidase 7)
- ZPBP2 (zona pellucida binding protein 2)
- ZP3 (zona pellucida glycoprotein 3)
- UBA52 (ubiquitin A-52 residue ribosomal protein fusion product 1)
- ZP2 (zona pellucida glycoprotein 2)
- LMAN1 (lectin, mannose binding 1)
- PRDX5 (peroxiredoxin 5)
- VCP (valosin containing protein)
